Gene set: positive regulation of keratinocyte proliferation
Species: Homo sapiens
Database: Harmonizome dataset GO Biological Process Annotations 2025
Description: Any process that increases the rate, frequency or extent of keratinocyte proliferation. Keratinocyte proliferation is the multiplication or reproduction of keratinocytes, resulting in the expansion of a cell population. (Gene Ontology, GO_0010838)
Link: http://amigo.geneontology.org/amigo/term/GO:0010838
Set type: biological process
Association: gene-biological process associations from curated gene annotations
Measurement: association by literature curation

Genes (13):
REG3G, CRNN, AREG, LRG1, CDH15, EXTL3, NOTCH2, FGF7, STXBP4, MDK, TGM1, REG3A, FGF10
